Organism: Drosophila melanogaster
Source: singleCellBase
Tissue: Gut

Markers, PMID 31915294 (2):
- Delta (delta)
- esg (escargot)

Markers, PMID 31915294 (2):
- Delta (delta)
- esg (escargot)

Cell type: Isc_eb, Gut
Subtypes: ISC/EB
Papers: A cell atlas of the adult Drosophila midgut
